GO term: lymphatic endothelial cell migration
Species: Bos taurus
Database: Gene Ontology annotations
Description: The orderly movement of a lymphatic endothelial cell from one site to another in the wall of a lymphatic vessel.
Identifier: GO:1904977
Parent terms: is a endothelial cell migration; part of lymph vessel morphogenesis
Aspect: biological process
Evidence codes: IEA electronic annotation

Genes annotated directly (1):
- LGALS8 (galectin 8): involved in, IEA
